# DNA topoisomerase type I (single strand cut, ATP-independent) activity

Organism: Macaca mulatta
Source: Gene Ontology annotations
Aspect: molecular function
Evidence codes: IBA biological aspect of ancestor; IEA electronic annotation

Catalysis of a DNA topological transformation by transiently cleaving one DNA strand at a time to allow passage of another strand; changes the linking number by +1 per catalytic cycle.

Genes annotated directly: enables, IEA; IBA (4):
- TOP1MT (DNA topoisomerase I mitochondrial)
- TOP1 (DNA topoisomerase I)
- TOP3A (DNA topoisomerase III alpha)
- TOP3B (DNA topoisomerase III beta)

Identifier: GO:0003917
Synonyms: type I DNA topoisomerase activity; type I topoisomerase activity
Parent terms: is a DNA topoisomerase activity
